Organism: Homo sapiens
Source: DisGeNET, all sources
Class: Pathologic Function

Score 0.1 to 0.3 (19):
ARVCF, CAV1, CCR6, COMT, CCN2, GP1BB, HLA-B, HLA-DRB1, HMBS, IL12B, IRF5, RREB1, TBX1, MLX, HIRA, UFD1, SEC24C, JMJD1C, MYMK

Disease: Hypertensive crisis
UMLS: C0020546
